Organism: Homo sapiens
Source: GTRD 20.06 (part 3 of 13)
Method: at least one ChIP-seq meta-cluster of the factor in the promoter, -1000 to +100 bp from the transcription start site

Bound genes, continued:
C10orf62 C10orf67 C10orf71 C10orf88 C10orf88B C10orf90 C10orf95-AS1 C11orf21 C11orf24 C11orf42 C11orf52 C11orf58 C11orf65 C11orf68 C11orf71 C11orf91 C11orf96 C11orf97 C11orf98 C12orf42 C12orf42-AS1 C12orf43 C12orf56 C12orf57 C12orf60
C12orf71 C12orf74 C12orf75 C12orf76 C13orf42 C14orf119 C14orf180 C14orf39 C14orf93 C15orf32 C15orf40 C15orf61 C15orf62 C16orf46 C16orf46-AS1 C16orf54 C16orf86 C16orf89 C16orf95 C16orf95-DT C16orf96 C17orf100 C17orf107 C17orf113 C17orf114
C17orf58 C17orf67 C17orf75 C18orf32 C18orf54 C18orf63 C19orf12 C19orf18 C19orf25 C19orf33 C19orf38 C19orf44 C19orf47 C19orf48P C19orf53 C19orf67 C19orf73 C19orf81 C19orf84 C1D C1DP5 C1GALT1 C1GALT1C1 C1GALT1P3 C1orf105
C1orf122 C1orf141 C1orf146 C1orf159 C1orf162 C1orf167 C1orf174 C1orf185 C1orf198 C1orf21 C1orf21-DT C1orf210 C1orf216 C1orf220 C1orf226 C1orf35 C1orf50 C1orf50-AS1 C1orf52 C1orf53 C1orf54 C1orf56 C1orf74 C1orf87 C1orf94
C1QA C1QB C1QBP C1QL1 C1QL2 C1QL3 C1QL4 C1QTNF1 C1QTNF1-AS1 C1QTNF2 C1QTNF3 C1QTNF5 C1QTNF6 C1QTNF7 C1QTNF7-AS1 C1QTNF9 C1QTNF9B C1R C1RL C1RL-AS1 C1S C2 C20orf141 C20orf173 C20orf203
C20orf204 C20orf96 C21orf58 C21orf91 C22orf15 C22orf23 C22orf39 C22orf42 C22orf46P C2CD2 C2CD2L C2CD3 C2CD4B C2CD4C C2CD4D C2CD5 C2orf15 C2orf42 C2orf48 C2orf68 C2orf69 C2orf69P4 C2orf72 C2orf76 C2orf78
C2orf92 C3 C3AR1 C3orf18 C3orf22 C3orf36 C3orf38 C3orf49 C3orf52 C3orf62 C3orf70 C3orf80 C3orf85 C3orf86P C4BPA C4BPB C4orf17 C4orf33 C4orf36 C4orf46 C4orf51 C4orf54 C5 C5AR1 C5AR2
C5orf15 C5orf22 C5orf24 C5orf34 C5orf46 C5orf47 C5orf52 C5orf58 C5orf63 C6 C6orf118 C6orf120 C6orf132 C6orf136 C6orf141 C6orf15 C6orf163 C6orf47 C6orf52 C6orf58 C6orf62 C6orf89 C7 C7orf25 C7orf33
C7orf57 C7orf78 C8G C8orf17 C8orf33 C8orf34 C8orf34-AS1 C8orf44 C8orf48 C8orf58 C8orf74 C8orf76 C8orf82 C8orf88 C9 C9orf152 C9orf163 C9orf40 C9orf43 C9orf47 C9orf50 C9orf72 C9orf78 C9orf85 CA1
CA10 CA11 CA12 CA13 CA14 CA2 CA4 CA5A CA5BP1 CA6 CA7 CA8 CA9 CAAP1 CAB39 CAB39L CAB39P1 CABCOCO1 CABIN1 CABLES1 CABLES2 CABP1 CABP1-DT CABP2 CABP4
CABP5 CABP7 CABYR CACFD1 CACHD1 CACNA1A CACNA1B CACNA1B-AS2 CACNA1C-AS4 CACNA1D CACNA1E CACNA1F CACNA1G CACNA1G-AS1 CACNA1H CACNA1I CACNA1S CACNA2D1 CACNA2D2 CACNA2D3 CACNA2D3-AS1 CACNA2D4 CACNB1 CACNB2 CACNB3
CACNB4 CACNG1 CACNG2 CACNG5 CACNG6 CACNG7 CACNG8 CACTIN CACTIN-AS1 CACUL1 CACYBP CACYBPP3 CAD CADM1 CADM2 CADM3 CADM4 CADPS CADPS2 CAGE1 CALB1 CALB2 CALCA CALCB CALCOCO1
CALCOCO2 CALCR CALCRL CALD1 CALHM2 CALHM3 CALHM4 CALHM5 CALHM6 CALM1 CALM2 CALM3 CALML3 CALML4 CALML5 CALN1 CALR CALR3 CALU CALY CAMK1 CAMK1D CAMK1G CAMK2A CAMK2B
CAMK2D CAMK2G CAMK2N1 CAMK2N2 CAMK4 CAMKK1 CAMKK2 CAMKMT CAMKV CAMLG CAMP CAMSAP1 CAMSAP2 CAMSAP3 CAMTA1 CAMTA2 CAND1 CAND2 CANT1 CANX CAP1 CAP1P1 CAP1P2 CAP2P1 CAPG
CAPN1 CAPN1-AS1 CAPN10 CAPN10-DT CAPN11 CAPN12 CAPN13 CAPN14 CAPN15 CAPN2 CAPN3 CAPN5 CAPN6 CAPN7 CAPN8 CAPN9 CAPN9-AS1 CAPNS1 CAPNS1P1 CAPRIN1 CAPRIN2 CAPS CAPS2 CAPZA1 CAPZA2
CAPZA3 CAPZB CARD10 CARD11 CARD14 CARD18 CARD19 CARD6 CARD8 CARD8-AS1 CARD9 CARF CARHSP1 CARHSP1-DT CARM1 CARMIL1 CARMIL2 CARMIL3 CARNMT1 CARNS1 CARS1 CARS2 CARTPT CASC11 CASC16
CASC18 CASC2 CASC23 CASC3 CASD1 CASK CASKIN1 CASKIN2 CASKP1 CASP1 CASP10 CASP2 CASP3 CASP4 CASP4LP CASP5 CASP6 CASP7 CASP8 CASP8AP2 CASP9 CASQ2 CASR CASS4 CAST
CASTOR1 CASTOR2 CASTOR3P CASZ1 CAT CATIP CATIP-AS1 CATSPER1 CATSPER2P1 CATSPER2P2 CATSPER4 CATSPERB CATSPERD CATSPERE CATSPERG CATSPERT CATSPERZ CAV1 CAV2 CAV2-DT CAVIN1 CAVIN2 CAVIN3 CAVIN4 CBARP
CBFA2T2 CBFA2T3 CBFB CBL CBLB CBLIF CBLL1 CBLL1-AS1 CBLN2 CBLN3 CBLN4 CBR1 CBR3 CBR3-AS1 CBR4 CBX1 CBX2 CBX3 CBX3P2 CBX4 CBX5 CBX6 CBX7 CBX8 CBY1
CBY1P1 CBY3 CC2D1A CC2D1B CC2D2A CC2D2B CCAR1 CCAR2 CCAT2 CCBE1 CCDC102A CCDC102B CCDC106 CCDC107 CCDC110 CCDC112 CCDC116 CCDC117 CCDC12 CCDC121 CCDC122 CCDC124 CCDC125 CCDC126 CCDC127
CCDC13 CCDC13-AS2 CCDC134 CCDC136 CCDC137 CCDC137P1 CCDC138 CCDC14 CCDC140 CCDC141 CCDC142 CCDC144A CCDC144CP CCDC146 CCDC146-AS1 CCDC148 CCDC148-AS1 CCDC149 CCDC15 CCDC150 CCDC150P1 CCDC152 CCDC154 CCDC157 CCDC158
CCDC159 CCDC162P CCDC163 CCDC166 CCDC167 CCDC169 CCDC169-SOHLH2 CCDC17 CCDC170 CCDC171 CCDC172 CCDC174 CCDC175 CCDC177 CCDC178 CCDC18 CCDC180 CCDC181 CCDC183 CCDC183-AS1 CCDC184 CCDC186 CCDC190 CCDC191 CCDC194
CCDC196 CCDC198 CCDC200 CCDC22 CCDC24 CCDC25 CCDC27 CCDC28A CCDC28A-AS1 CCDC28B CCDC3 CCDC30 CCDC32 CCDC33 CCDC33-AS1 CCDC34 CCDC34P1 CCDC38 CCDC39-AS1 CCDC40 CCDC42 CCDC43 CCDC47 CCDC50 CCDC51
CCDC57 CCDC59 CCDC6 CCDC60 CCDC61 CCDC62 CCDC63 CCDC66 CCDC68 CCDC69 CCDC7 CCDC70 CCDC71 CCDC71L CCDC73 CCDC74A CCDC74B CCDC77 CCDC78 CCDC8 CCDC80 CCDC81 CCDC82 CCDC83 CCDC85A
CCDC85B CCDC85C CCDC86 CCDC86-AS1 CCDC86P2 CCDC87 CCDC88A CCDC88B CCDC88C CCDC88C-DT CCDC89 CCDC9 CCDC90B CCDC91 CCDC92 CCDC92B CCDC93 CCDC97 CCDC9B CCER1 CCER2 CCHCR1 CCIN CCK CCKAR
CCKBR CCL1 CCL13 CCL14 CCL15 CCL16 CCL18 CCL19 CCL2 CCL21 CCL22 CCL23 CCL24 CCL26 CCL27 CCL28 CCL3 CCL3-AS1 CCL3L3 CCL4 CCL4L2 CCL5 CCM2 CCM2L CCN1
CCN2 CCN3 CCN5 CCN6 CCNA1 CCNA2 CCNB1 CCNB1IP1 CCNB2 CCNB3 CCNC CCND1 CCND2 CCND2-AS1 CCND3 CCNDBP1 CCNE1 CCNE2 CCNF CCNG1 CCNG2 CCNH CCNI CCNI2 CCNJ
CCNJL CCNK CCNL1 CCNL2 CCNO CCNO-DT CCNP CCNQ CCNT1 CCNT2 CCNY CCNYL1 CCNYL2 CCNYL6 CCP110 CCPG1 CCR1 CCR10 CCR2 CCR3 CCR4 CCR5 CCR5AS CCR6 CCR7
CCR8 CCRL2 CCS CCSAP CCSER1 CCSER2 CCT2 CCT3 CCT4 CCT5 CCT5P1 CCT5P2 CCT6A CCT6B CCT6P1 CCT6P3 CCT7 CCT8 CCT8P1 CCZ1 CCZ1B CCZ1P1 CD101 CD101-AS1 CD109
CD109-AS1 CD14 CD151 CD163 CD163L1 CD164 CD164L2 CD177 CD180 CD19 CD1C CD1D CD1E CD2 CD200 CD200R1 CD200R1L CD207 CD22 CD226 CD24 CD244 CD247 CD248 CD27-AS1
CD274 CD276 CD28 CD2AP CD2BP2 CD300A CD300C CD300E CD300LB CD300LD CD300LD-AS1 CD300LF CD300LG CD302 CD320 CD33 CD34 CD36 CD37 CD38 CD3D CD3E CD3G CD4 CD40
CD44 CD44-DT CD46 CD46P1 CD47 CD48 CD5 CD52 CD53 CD55 CD58 CD59 CD5L CD6 CD63 CD63-AS1 CD68 CD69 CD70 CD72 CD74 CD79A CD79B CD80 CD81
CD81-AS1 CD82 CD82-AS1 CD83 CD83P1 CD84 CD86 CD8A CD9 CD93 CD96 CD99 CD99L2 CD99P1 CDA CDADC1 CDAN1 CDC123 CDC14A CDC14B CDC16 CDC20 CDC20-DT CDC20B CDC23
CDC25A CDC25B CDC25C CDC26 CDC27 CDC34 CDC37 CDC37L1 CDC37L1-DT CDC40 CDC42 CDC42BPA CDC42BPB CDC42BPG CDC42EP1 CDC42EP2 CDC42EP3 CDC42EP4 CDC42EP5 CDC42P1 CDC42SE1 CDC42SE2 CDC45 CDC50A CDC50B
CDC5L CDC6 CDC7 CDC73 CDCA2 CDCA3 CDCA4 CDCA5 CDCA7 CDCA7L CDCA7P1 CDCA8 CDCP1 CDCP2 CDH1 CDH10 CDH11 CDH12 CDH13 CDH13-AS2 CDH15 CDH17 CDH18 CDH18-AS1 CDH19
CDH2 CDH2-AS1 CDH20 CDH22 CDH23 CDH24 CDH26 CDH3 CDH3-AS1 CDH4 CDH4-AS1 CDH4-AS2 CDH5 CDH6 CDH7 CDH8 CDHR1 CDHR2 CDHR3 CDHR4 CDHR5 CDIN1 CDIP1 CDIPT CDIPTOSP
CDK1 CDK10 CDK11A CDK11B CDK12 CDK13 CDK14 CDK15 CDK16 CDK17 CDK18 CDK19 CDK2 CDK20 CDK2AP1 CDK2AP2 CDK3 CDK4 CDK5 CDK5P1 CDK5R1 CDK5RAP1 CDK5RAP2 CDK5RAP3 CDK5RAP3P1
CDK6 CDK6-AS1 CDK7 CDK8 CDK8P1 CDK9 CDKAL1 CDKL1 CDKL2 CDKL3 CDKL4 CDKL5 CDKN1A CDKN1B CDKN1C CDKN2A CDKN2AIP CDKN2B CDKN2B-AS1 CDKN2C CDKN2D CDKN3 CDNF CDO1 CDON
CDONP1 CDPF1 CDR2 CDR2-DT CDR2L CDRT15P3 CDRT4 CDS1 CDS2 CDSN CDT1 CDV3 CDX1 CDX2 CDYL CDYL-AS1 CDYL2 CEACAM1 CEACAM16 CEACAM18 CEACAM19 CEACAM20 CEACAM21 CEACAM22P CEACAM3
CEACAM4 CEACAM7 CEACAM8 CEACAMP1 CEACAMP10 CEACAMP7 CEBPA CEBPA-DT CEBPB CEBPB-AS1 CEBPD CEBPE CEBPG CEBPZ CEBPZOS CECR2 CECR3 CEDORA CELA2A CELA2B CELA3B CELF1 CELF2 CELF2-AS1 CELF2-AS2
CELF3 CELF4 CELF5 CELF6 CELP CELSR1 CELSR2 CELSR3 CEMIP CEMIP2 CEMP1 CENATAC CENPA CENPB CENPBD1P CENPC CENPCP1 CENPE CENPF CENPH CENPI CENPK CENPL CENPM CENPN
CENPO CENPP CENPQ CENPS CENPS-CORT CENPT CENPU CENPV CENPW CENPX CEP104 CEP112 CEP120 CEP126 CEP128 CEP131 CEP135 CEP15 CEP152 CEP162 CEP164 CEP164P1 CEP170 CEP170B CEP19
CEP192 CEP192P1 CEP20 CEP250 CEP290 CEP295 CEP350 CEP41 CEP43 CEP44 CEP55 CEP57 CEP57L1 CEP63 CEP68 CEP70 CEP72 CEP76 CEP78 CEP83 CEP83-DT CEP85 CEP85L CEP89 CEP95
CEP97 CEPT1 CERCAM CERK CERKL CEROX1 CERS1 CERS2 CERS3 CERS4 CERS5 CERS6 CERS6-AS1 CERT1 CES1 CES2 CES3 CES4A CES5A CETN1 CETN2 CETN3 CETN3-AS1 CFAP100 CFAP100-DT
CFAP107 CFAP119 CFAP126 CFAP141 CFAP144 CFAP157 CFAP161 CFAP184 CFAP20 CFAP206 CFAP20DC CFAP20DC-AS1 CFAP210 CFAP221 CFAP251 CFAP263 CFAP276 CFAP298 CFAP298-TCP10L CFAP299 CFAP300 CFAP36 CFAP410 CFAP418 CFAP418-AS1
CFAP43 CFAP44 CFAP45 CFAP46 CFAP47 CFAP52 CFAP53 CFAP54 CFAP57 CFAP58 CFAP58-DT CFAP61 CFAP65 CFAP65-AS1 CFAP68 CFAP69 CFAP69P1 CFAP70 CFAP73 CFAP74 CFAP77 CFAP90 CFAP91 CFAP92 CFAP95
CFAP95-DT CFAP96 CFAP97 CFAP97D1 CFAP97D2 CFAP97P1 CFAP99 CFB CFD CFDP1 CFH CFHR3 CFHR4 CFI CFL1 CFL1P1 CFL1P8 CFL2 CFLAR CFLAR-AS1 CFP CFTR CGA CGAS CGB1
CGB7 CGGBP1 CGN CGNL1 CGREF1 CGRRF1 CH25H CHAC1 CHAC2 CHAD CHADL CHAF1A CHAF1B CHAMP1 CHAT CHCHD1 CHCHD10 CHCHD2 CHCHD2P1 CHCHD2P5 CHCHD3 CHCHD4 CHCHD5 CHCHD6 CHCHD7
CHCT1 CHD1 CHD1L CHD2 CHD3 CHD4 CHD5 CHD6 CHD7 CHD8 CHD9 CHD9NB CHDH CHEK1 CHEK2 CHEK2P2 CHERP CHFR CHGA CHGB CHI3L1 CHI3L2 CHIA CHIAP2 CHIC1
CHIC2 CHID1 CHILL1 CHIT1 CHKA CHKB CHKB-CPT1B CHKB-DT CHLSN CHM CHML CHMP1A CHMP1AP1 CHMP1B CHMP2A CHMP2B CHMP3 CHMP3-AS1 CHMP4A CHMP4B CHMP4C CHMP5 CHMP6 CHMP7 CHN1
CHN2 CHODL CHORDC1 CHP1 CHP2 CHPF CHPF2 CHPT1 CHRAC1 CHRD CHRDL2 CHRM1-AS1 CHRM2 CHRM3 CHRM3-AS1 CHRM3-AS2 CHRM5 CHRNA1 CHRNA10 CHRNA2 CHRNA3 CHRNA4 CHRNA5 CHRNA6 CHRNA7
CHRNA9 CHRNB1 CHRNB2 CHRNB4 CHRND CHRNE CHRNG CHROMR CHST1 CHST10 CHST11 CHST12 CHST13 CHST14 CHST15 CHST2 CHST3 CHST4 CHST5 CHST6 CHST7 CHST8 CHST9 CHSY1 CHSY3
CHTF18 CHTF8 CHTOP CHUK CHURC1 CHURC1-FNTB CIAO1 CIAO2A CIAO2B CIAO3 CIAPIN1 CIART CIB1 CIB2 CIB3 CIB4 CIBAR1 CIBAR1-DT CIBAR2 CIC CIDEA CIDEB CIDEC CIDECP1 CIITA
CILK1 CILP CILP2 CIMAP1A CIMAP1B CIMAP1C CIMAP1D CIMAP2 CIMAP3 CIMIP1 CIMIP2A CIMIP2B CIMIP2C CIMIP4 CIMIP5 CIMIP6 CINP CIP2A CIPC CIR1P1 CIR1P3 CIRBP CIROZ CIRSR CISD1
CISD2 CISD3 CISH CISTR CIT CITED1 CITED2 CITED4 CIZ1 CKAP2 CKAP2-DT CKAP2L CKAP2LP1 CKAP4 CKAP5 CKB CKLF CKLF-CMTM1 CKMT2 CKMT2-AS1 CKS1B CKS2 CLASP1 CLASP2 CLASRP
CLBA1 CLCA1 CLCA2 CLCA4 CLCC1 CLCF1 CLCN1 CLCN2 CLCN3 CLCN4 CLCN5 CLCN6 CLCN7 CLCNKA CLCNKB CLDN1 CLDN10 CLDN10-AS1 CLDN11 CLDN12 CLDN14 CLDN14-AS1 CLDN15 CLDN16 CLDN18
CLDN19 CLDN2 CLDN20 CLDN23 CLDN24 CLDN25 CLDN3 CLDN4 CLDN5 CLDN6 CLDN7 CLDN8 CLDND1 CLDND1-AS1 CLDND2 CLEC10A CLEC11A CLEC12A CLEC12B CLEC14A CLEC16A CLEC19A CLEC1A CLEC1B CLEC20A
CLEC2A CLEC2B CLEC2D CLEC3A CLEC3B CLEC4A CLEC4C CLEC4E CLEC4F CLEC4OP CLEC5A CLEC9A CLECL1P CLGN CLHC1 CLIC1 CLIC2 CLIC3 CLIC4 CLIC5 CLIC6 CLINT1 CLIP1 CLIP2 CLIP3
CLIP4 CLK1 CLK2 CLK3 CLK4 CLLU1 CLLU1-AS1 CLMN CLMP CLN3 CLN5 CLN6 CLN8 CLN8-AS1 CLNK CLNS1A CLOCK CLP1 CLPB CLPP CLPS CLPSL2 CLPTM1 CLPTM1L CLPX
CLRN1 CLSPN CLSTN1 CLSTN2 CLSTN2-AS1 CLSTN3 CLTA CLTB CLTC CLTCL1 CLU CLUH CLUHP3 CLUL1 CLVS1 CLVS2 CLXN CLYBL CLYBL-AS1 CMAHP CMAS CMBL CMC1 CMC1P2 CMC2
CMC4 CMIP CMKLR1 CMKLR2 CMPK1 CMPK1P2 CMPK2 CMTM1 CMTM2 CMTM3 CMTM4 CMTM5 CMTM6 CMTM7 CMTM8 CMTR1 CMTR2 CMYA5 CNBD1 CNBD2 CNBP CNDP1 CNDP2 CNEP1R1 CNFN
CNGA1 CNGA3 CNGA4 CNGB1 CNGB3 CNIH1 CNIH2 CNIH3 CNIH3-AS2 CNIH4 CNKSR1 CNKSR2 CNKSR3 CNMD CNN1 CNN2 CNN3 CNNM1 CNNM2 CNNM3 CNNM4 CNOT1 CNOT10 CNOT11 CNOT12
CNOT2 CNOT3 CNOT4 CNOT4P1 CNOT6 CNOT6L CNOT7 CNOT8 CNOT9 CNP CNPPD1 CNPY1 CNPY2 CNPY3 CNPY4 CNR1 CNR2 CNRIP1 CNST CNTFR-AS1 CNTLN CNTN2 CNTN4 CNTN5 CNTNAP1
CNTNAP2 CNTNAP3 CNTNAP4 CNTNAP5 CNTNAP5-DT CNTRL CNTROB COA1 COA4 COA5 COA6 COA6-AS1 COA7 COA8 COASY COBLL1 COBLP1 COCH COCH-AS1 COG1 COG2 COG3 COG4 COG5 COG6
COG7 COG8 COIL COL10A1 COL11A1 COL12A1 COL13A1 COL14A1 COL15A1 COL16A1 COL17A1 COL18A1 COL18A1-AS2 COL19A1 COL1A1 COL1A2 COL20A1 COL21A1 COL22A1 COL23A1 COL24A1 COL25A1 COL25A1-DT COL26A1 COL27A1
COL28A1 COL2A1 COL3A1 COL4A1 COL4A2 COL4A2-AS1 COL4A3 COL4A5 COL4A6 COL5A1 COL5A3 COL6A1 COL6A2 COL6A3 COL6A4P1 COL6A5 COL6A6 COL7A1 COL8A1 COL8A2 COL9A2 COL9A3 COLCA1 COLEC11 COLEC12
COLGALT1 COLGALT2 COLQ COMMD1 COMMD10 COMMD2 COMMD3 COMMD3-BMI1 COMMD4 COMMD5 COMMD5P1 COMMD6 COMMD7 COMMD8 COMMD9 COMT COMTD1 COP1 COPA COPB1 COPB2 COPB2-DT COPE COPG1 COPG2
COPRS COPS2 COPS3 COPS4 COPS5 COPS5P2 COPS6 COPS7A COPS7B COPS8 COPS8-DT COPS9 COPZ1 COPZ2 COQ10A COQ10B COQ2 COQ3 COQ4 COQ5 COQ6 COQ7 COQ7-DT COQ8A COQ8B
COQ9 CORIN CORIN-AS1 CORO1A CORO1B CORO1C CORO2A CORO2B CORO6 CORO7 CORO7-PAM16 COSMOC COTL1 COX10 COX10-DT COX11 COX14 COX15 COX16 COX17 COX18 COX19 COX20 COX4I1 COX4I2
COX5A COX5B COX5BP2 COX5BP8 COX6A1 COX6A2 COX6B1 COX6B1P6 COX6B1P7 COX6B2 COX6C COX6CP12 COX6CP5 COX6CP7 COX6CP8 COX7A1 COX7A2 COX7A2L COX7B COX7B2 COX7BP4 COX7C COX7CP4 COX8A COX8C
COX8CP1 COXFA4 COXFA4L2 COXFA4L3 CP CPA1 CPA3 CPA4 CPA5 CPA6 CPAMD8 CPAMD8P1 CPAP CPB1 CPB2-AS1 CPD CPE CPEB1 CPEB1-AS1 CPEB2 CPEB2-DT CPEB3 CPEB4 CPED1 CPLANE1
CPLANE2 CPLX1 CPLX2 CPLX3 CPLX4 CPM CPN1 CPNE1 CPNE2 CPNE3 CPNE4 CPNE5 CPNE6 CPNE7 CPNE8 CPNE9 CPOX CPPED1 CPQ CPS1 CPSF1 CPSF2 CPSF3 CPSF4 CPSF4L
CPSF6 CPSF6P1 CPSF7 CPT1A CPT1B CPT1C CPT2 CPTP CPVL CPVL-AS2 CPXM1 CPXM2 CPZ CR1 CR1L CR2 CR559946.1 CR936218.2 CRABP1 CRABP2 CRACD CRACDL CRACR2A CRACR2B CRADD
CRADD-AS1 CRAMP1 CRAT CRAT37 CRB1 CRB2 CRB3 CRBN CRCP CREB1 CREB3 CREB3L1 CREB3L2 CREB3L2-AS1 CREB3L3 CREB3L4 CREB5 CREBBP CREBL2 CREBRF CREBZF CREG1 CREG2 CRELD1 CRELD2
CREM CRHBP CRHR1 CRHR2 CRIM1 CRIM1-DT CRIP1 CRIP1P1 CRIP2 CRIP3 CRIPT CRIPTO CRISP1 CRISP2 CRISP3 CRISPLD1 CRISPLD2 CRK CRKL CRLF1 CRLF2 CRLF3 CRLS1 CRMP1 CRNKL1
CROCC CROCC2 CROCCP2 CROCCP3 CROT CRP CRPPA CRPPA-AS1 CRTAC1 CRTAM CRTAP CRTC1 CRTC2 CRTC3 CRTC3-AS1 CRX CRY1 CRY2 CRYAB CRYBA1 CRYBA4 CRYBB1 CRYBB2P1 CRYBB3 CRYBG1
CRYBG2 CRYBG3 CRYGC CRYGD CRYGEP CRYGS CRYL1 CRYM CRYZ CRYZL1 CRYZL2P CRYZL2P-SEC16B CS CSAD CSAG1 CSAG4 CSDC2 CSDE1 CSE1L CSE1L-DT CSF1 CSF1R CSF2 CSF2RA CSF2RB
CSF3 CSF3R CSGALNACT1 CSGALNACT1-AS1 CSGALNACT2 CSGALNACT2-DT CSH2 CSHL1 CSK CSKMT CSMD1 CSMD2 CSMD3 CSNK1A1 CSNK1A1P1 CSNK1D CSNK1E CSNK1G1 CSNK1G2 CSNK1G3 CSNK2A1 CSNK2A2 CSNK2B CSPG4 CSPG5
CSPP1 CSRNP1 CSRNP2 CSRNP3 CSRP1 CSRP1-AS1 CSRP2 CST11 CST13P CST3 CST5 CST7 CST8 CST9 CSTA CSTB CSTBP1 CSTF1 CSTF2 CSTF2T CSTF3 CSTF3-DT CSTPP1 CT45A1 CT55P2
CT62 CT66 CT69 CT70 CT75 CTAGE1 CTAGE12P CTAGE13P CTAGE14P CTAGE16P CTAGE7P CTB-1I21.1 CTB-30L5.1 CTBP1 CTBP1-AS CTBP1-DT CTBP2 CTBS CTC1 CTCF CTCFL CTDNEP1 CTDP1 CTDP1-DT CTDSP1
CTDSP2 CTDSPL CTDSPL2 CTF1 CTH CTHRC1 CTHRC1P1 CTIF CTLA4 CTNNA1 CTNNA1-AS1 CTNNA2 CTNNA3 CTNNAL1 CTNNB1 CTNNBIP1 CTNNBIP1-AS1 CTNNBL1 CTNND1 CTNND2 CTNS CTPS1 CTPS2 CTR9 CTRB2
CTRC CTRL CTSA CTSB CTSBP1 CTSC CTSD CTSE CTSF CTSG CTSH CTSK CTSL CTSLP6 CTSO CTSS CTSV CTSW CTSZ CTTN CTTNBP2 CTTNBP2NL CTU1 CTU2 CTXN1
CTXN2 CTXN3 CTXND1 CU104787.1 CUBN CUBNP1 CUBNP2 CUEDC1 CUEDC2 CUL1 CUL2 CUL3 CUL4A CUL4B CUL5 CUL7 CUL9 CUTA CUTALP CUTC CUX1 CUX2 CUZD1 CWC15 CWC22
CWC25 CWC27 CWF19L1 CWF19L2 CWH43 CX3CR1 CXADR CXCL1 CXCL11 CXCL12 CXCL13 CXCL16 CXCL17 CXCL2 CXCL3 CXCL5 CXCL6 CXCL8 CXCR1 CXCR2 CXCR3 CXCR4 CXCR5 CXCR6 CXorf38
CXorf49C CXXC1 CXXC1P1 CXXC4 CXXC4-AS1 CXXC5 CXXC5-AS1 CYB561 CYB561A3 CYB561D1 CYB561D2 CYB5A CYB5B CYB5D1 CYB5D2 CYB5R1 CYB5R2 CYB5R3 CYB5R4 CYB5R5 CYBA CYBC1 CYBRD1 CYC1 CYCS
CYCSP5 CYCSP52 CYCSP53 CYCSP55 CYFIP1 CYFIP2 CYGB CYKILR CYLD CYLD-AS1 CYLD-AS2 CYMP CYMP-AS1 CYP11A1 CYP17A1 CYP17A1-AS1 CYP19A1 CYP1A1 CYP1A2 CYP1B1 CYP1B1-AS1 CYP20A1 CYP21A1P CYP24A1 CYP26A1
CYP26B1 CYP26C1 CYP27A1 CYP27B1 CYP27C1 CYP2A6 CYP2AB1P CYP2AC1P CYP2B7P CYP2C18 CYP2C23P CYP2C56P CYP2C61P CYP2C9 CYP2D6 CYP2D8P CYP2E1 CYP2F1 CYP2G1P CYP2J2 CYP2R1 CYP2S1 CYP2T1P CYP2U1 CYP2U1-AS1
CYP2W1 CYP39A1 CYP3A137P CYP3A43 CYP3A5 CYP3A51P CYP3A52P CYP3A7 CYP46A1 CYP4A11 CYP4A22 CYP4A27P CYP4A44P CYP4B1 CYP4F11 CYP4F12 CYP4F2 CYP4F22 CYP4F26P CYP4F3 CYP4F35P CYP4F36P CYP4F44P CYP4F8 CYP4V2
CYP4Z1 CYP4Z2P CYP51A1 CYP51A1-AS1 CYP7B1 CYP8B1 CYREN CYRIA CYRIB CYS1 CYSLTR2 CYSRT1 CYSTM1 CYTH1 CYTH2 CYTH3 CYTH4 CYTIP CYTL1 CYTOR CYYR1 CYYR1-AS1 CZIB CZIB-DT D21S2088E
D2HGDH DAAM1 DAAM2 DAB1 DAB1-AS1 DAB2 DAB2IP DACH1 DACT1 DACT3 DACT3-AS1 DAD1 DAG1 DAGLA DAGLB DALRD3 DANCR DAND5 DAO DAOA DAP DAP-DT DAP3 DAPK1 DAPK1-IT1
DAPK2 DAPK2-AS1 DAPK3 DAPL1 DAPP1 DARS1 DARS1-AS1 DARS2 DAW1 DAXX DAZAP1 DAZAP2 DAZL DBF4 DBF4B DBH DBI DBIL5P DBN1 DBNDD1 DBNDD2 DBNL DBP DBR1 DBT
DCAF1 DCAF10 DCAF11 DCAF12 DCAF13 DCAF15 DCAF16 DCAF17 DCAF4 DCAF4L1 DCAF4L2 DCAF5 DCAF6 DCAF7 DCAF8 DCAF8-DT DCAKD DCBLD1 DCBLD2 DCC DCDC1 DCDC2 DCDC2B DCDC2C DCHS1
DCHS2 DCK DCLK1 DCLK2 DCLK3 DCLRE1A DCLRE1B DCLRE1C DCN DCP1A DCP1B DCP2 DCPH1 DCPS DCST1 DCST1-AS1 DCST2 DCSTAMP DCT DCTD DCTN1 DCTN1-AS1 DCTN2 DCTN3 DCTN4
DCTN5 DCTN6 DCTN6-DT DCTPP1 DCUN1D1 DCUN1D2 DCUN1D3 DCUN1D4 DCUN1D5 DCX DCXR DCXR-DT DDA1 DDAH1 DDAH2 DDB1 DDB2 DDC DDC-AS1 DDERMMAL DDHD1 DDHD1-DT DDHD2 DDI2 DDIAS
DDIT3 DDIT4 DDIT4-AS1 DDIT4L DDN DDN-AS1 DDO DDOST DDR1 DDR2 DDRGK1 DDX1 DDX10 DDX10P1 DDX11 DDX11-AS1 DDX11L10 DDX11L2 DDX11L5 DDX12B DDX17 DDX18 DDX18P1 DDX18P2 DDX19A
DDX19A-DT DDX19B DDX20 DDX20P1 DDX21 DDX23 DDX24 DDX25 DDX27 DDX28 DDX31 DDX39A DDX39B DDX39B-AS1 DDX3P2 DDX3X DDX3Y DDX4 DDX41 DDX42 DDX43 DDX43P2 DDX43P3 DDX46 DDX47
DDX49 DDX5 DDX50 DDX51 DDX52 DDX54 DDX55 DDX56 DDX59 DDX59-AS1 DDX6 DDX60 DDX60L DEAF1 DECR1 DECR2 DEDD DEDD2 DEF6 DEF8 DEFA11P DEFA4 DEFA5 DEFA6 DEFA7P
DEFA8P DEFB1 DEFB108B DEFB121 DEFB122 DEFB124 DEFB127 DEFB129 DEFB130C DEFB131B DEFB132 DEFB136 DEGS1 DEGS2 DEK DELE1 DELEC1 DEMA1 DENND10 DENND11 DENND1A DENND1B DENND1C DENND2A DENND2B
DENND2C DENND2D DENND3 DENND3-AS1 DENND4A DENND4B DENND4C DENND5A DENND5B DENND5B-AS1 DENND6A DENND6A-DT DENND6B DENR DENRP4 DEPDC1 DEPDC1-AS1 DEPDC1B DEPDC4 DEPDC5 DEPDC7 DEPP1 DEPTOR DERA DERL1
DERL2 DERL3 DES DESI1 DESI2 DET1 DEUP1 DEXI DFFA DFFB DFFBP1 DGAT1 DGAT2 DGAT2-DT DGAT2L6 DGAT2L7P DGCR10 DGCR11 DGCR2 DGCR5-1 DGCR6L DGCR8 DGKA DGKB DGKD
DGKE DGKG DGKH DGKI DGKQ DGKZ DGLUCY DGUOK DGUOK-AS1 DHCR24 DHCR7 DHCR7-DT DHDDS DHDH DHFR DHFR2 DHH DHH-AS1 DHODH DHPS DHRS1 DHRS11 DHRS12 DHRS13 DHRS2
DHRS3 DHRS4 DHRS4-AS1 DHRS4L1 DHRS4L2 DHRS7 DHRS7B DHRS9 DHTKD1 DHX15 DHX16 DHX29 DHX30 DHX32 DHX33 DHX34 DHX35 DHX36 DHX37 DHX38 DHX40 DHX57 DHX58 DHX8 DHX9
DIABLO DIAPH1 DIAPH1-AS1 DIAPH2 DIAPH2-AS1 DIAPH3 DIAPH3-AS1 DICER1 DICER1-AS1 DIDO1 DIMT1 DIO1 DIO2 DIO3 DIO3OS DIP2A DIP2A-IT1 DIP2B DIP2C DIP2C-AS1 DIPK1A DIPK1B DIPK1C DIPK2A DIPK2B
DIRAS1 DIRAS2 DIRAS3 DIRC3 DIS3 DIS3L DIS3L-AS1 DIS3L2 DISC1 DISP1 DISP2 DISP3 DIXDC1 DKC1 DKFZP434A062 DKK1 DKK2 DKK2-AS2 DKK3 DKK4 DKKL1 DLAT DLC1 DLD DLEC1
DLEC1P1 DLEU1-AS1 DLEU2 DLEU7-AS1 DLG1 DLG1-AS1 DLG2 DLG3 DLG3-AS1 DLG4 DLG5 DLGAP1 DLGAP1-AS3 DLGAP1-AS4 DLGAP1-AS6 DLGAP2 DLGAP2-AS1 DLGAP3 DLGAP4 DLGAP4-AS1 DLGAP5 DLK1 DLK2 DLL1 DLL3
DLL4 DLST DLX1 DLX2 DLX2-DT DLX3 DLX4 DLX6 DMAC2 DMAC2L DMAP1 DMBT1 DMBT1L1 DMBX1 DMC1 DMD DMGDH DMKN DMPK DMRT1 DMRT2 DMRTA1 DMRTC2 DMTF1 DMTF1-AS1
DMTN DMWD DMXL1 DMXL2 DNA2 DNAAF1 DNAAF10 DNAAF11 DNAAF19 DNAAF2 DNAAF3 DNAAF3-AS1 DNAAF4 DNAAF4-CCPG1 DNAAF5 DNAAF8 DNAAF9 DNAH1 DNAH10 DNAH11 DNAH12 DNAH14 DNAH17 DNAH2 DNAH3
DNAH5 DNAH7 DNAH8 DNAH9 DNAI1 DNAI3 DNAI4 DNAI7 DNAJA1 DNAJA2 DNAJA2-DT DNAJA3 DNAJA4 DNAJA4-DT DNAJB1 DNAJB11 DNAJB12 DNAJB13 DNAJB14 DNAJB2 DNAJB4 DNAJB5 DNAJB5-DT DNAJB6 DNAJB6P1
DNAJB6P4 DNAJB6P7 DNAJB6P8 DNAJB8 DNAJB9 DNAJC1 DNAJC10 DNAJC11 DNAJC12 DNAJC13 DNAJC14 DNAJC15 DNAJC16 DNAJC17 DNAJC18 DNAJC19 DNAJC19P2 DNAJC2 DNAJC21 DNAJC22 DNAJC24 DNAJC25 DNAJC25-GNG10 DNAJC27 DNAJC27-AS1
DNAJC28 DNAJC3 DNAJC3-DT DNAJC30 DNAJC4 DNAJC5 DNAJC5B DNAJC5G DNAJC6 DNAJC7 DNAJC8 DNAJC9 DNAJC9-AS1 DNAL1 DNAL4 DNALI1 DNASE1 DNASE1L1 DNASE1L2 DNASE1L3 DNASE2 DNASE2B DND1 DNER DNHD1
DNLZ DNM1 DNM1L DNM1P33 DNM1P46 DNM2 DNM3 DNMBP DNMBP-AS1 DNMT1 DNMT3A DNMT3B DNMT3L DNPEP DNPEP-AS1 DNPH1 DNTT DNTTIP1 DNTTIP2 DOC2A DOCK1 DOCK10 DOCK11 DOCK2 DOCK3
DOCK4 DOCK5 DOCK6 DOCK7 DOCK7-DT DOCK8 DOCK8-AS1 DOCK9 DOHH DOK1 DOK2 DOK3 DOK4 DOK5 DOK6 DOK7 DOLK DOLPP1 DONSON DONSONP1 DOP1A DOP1B DORIP1 DOT1L DOT1L-AS1
DPAGT1 DPCD DPEP1 DPEP2 DPEP2NB DPF1 DPF2 DPF3 DPH1 DPH2 DPH3 DPH3P2 DPH5 DPH5-DT DPH6 DPH6-DT DPH7 DPM1 DPM2 DPM3 DPP10 DPP10-AS1 DPP3 DPP4 DPP6
DPP7 DPP8 DPP9 DPPA2 DPPA3P3 DPPA4P2 DPPA5 DPPA5P2 DPT DPY19L1 DPY19L2 DPY19L2P1 DPY19L2P2 DPY19L2P3 DPY19L2P4 DPY19L2P5 DPY19L3 DPY19L3-DT DPY19L4 DPY19L4P1 DPY19L4P2 DPY30 DPYD DPYD-AS1 DPYS
DPYSL2 DPYSL3 DPYSL4 DPYSL5 DQX1 DR1 DRAM1 DRAM1-AS1 DRAM2 DRAP1 DRAXIN DRC1 DRC10 DRC11 DRC11L DRC12 DRC2 DRC3 DRC4 DRC5 DRC7 DRC8 DRC9 DRD1 DRD2
DRD3 DRD4 DRD5 DRG1 DRG2 DRGX DROSHA DRP2 DSC1 DSC2 DSC3 DSCAM DSCAM-AS1 DSCAM-IT1 DSCAML1 DSCC1 DSCR10 DSCR4 DSCR8 DSCR9 DSE DSEL DSEL-AS1 DSG1 DSG2
DSG2-AS1 DSN1 DSP DSP-AS1 DST DSTN DSTNP2 DSTNP3 DSTYK DTD1 DTD1-AS1 DTD2 DTHD1 DTL DTNA DTNA-AS1 DTNB DTNBP1 DTWD1 DTWD1P1 DTWD2 DTX1 DTX2 DTX3 DTX3L
DTX4 DTYMK DUBR DUOX1 DUOX2 DUOXA1 DUS1L DUS2 DUS3L DUS4L DUSP1 DUSP10 DUSP11 DUSP12 DUSP12P1 DUSP13B DUSP14 DUSP15 DUSP16 DUSP18 DUSP19 DUSP2 DUSP21 DUSP22 DUSP23
DUSP26 DUSP28 DUSP29 DUSP3 DUSP4 DUSP5 DUSP6 DUSP7 DUSP8 DUSP9 DUT DUT-AS1 DUTP6 DUTP7 DUX4L17 DUX4L18 DUX4L26 DUX4L27 DUX4L33 DUX4L37 DUX4L45 DUX4L8 DVL1 DVL2 DVL3
DXO DYDC1 DYDC2 DYM DYM-AS1 DYNAPP2 DYNC1H1 DYNC1I1 DYNC1I2 DYNC1LI1 DYNC1LI2 DYNC1LI2-DT DYNC2H1 DYNC2I1 DYNC2I2 DYNC2LI1 DYNLL1 DYNLL2 DYNLL2-DT DYNLRB1 DYNLRB2 DYNLT1 DYNLT2 DYNLT2B DYNLT3
DYNLT4 DYNLT5 DYRK1A DYRK1B DYRK2 DYRK3 DYRK3-AS1 DYRK4 DYSF DZANK1 DZIP1 DZIP1L DZIP3 E2F1 E2F2 E2F3 E2F3-IT1 E2F4 E2F5 E2F6 E2F7 E2F8 E4F1 EAF1 EAF2
EAPP EARS2 EBAG9 EBAG9P1 EBF1 EBF2 EBF3 EBF4 EBI3 EBLN1 EBLN2 EBLN3P EBNA1BP2 EBP EBPL ECD ECE1 ECE2 ECEL1P2 ECH1 ECHDC1 ECHDC2 ECHDC3 ECHS1 ECI1
ECI2 ECI2-DT ECM1 ECM2 ECPAS ECRG4 ECSIT ECT2 ECT2L EDA EDA2R EDAR EDARADD EDC3 EDC4 EDDM13 EDDM3A EDDM3B EDEM1 EDEM2 EDEM3 EDF1 EDIL3 EDIL3-DT EDN1
EDN2 EDN3 EDNRA EDNRB EDRF1 EDRF1-AS1 EDRF1-DT EEA1 EED EEF1A1 EEF1A1P10 EEF1A1P14 EEF1A1P2 EEF1A1P20 EEF1A1P22 EEF1A1P23 EEF1A1P24 EEF1A1P26 EEF1A1P31 EEF1A1P36 EEF1A1P4 EEF1A1P45 EEF1A1P47 EEF1A1P49 EEF1A2
EEF1AKMT1 EEF1AKMT2 EEF1AKMT3 EEF1B2 EEF1B2P2 EEF1D EEF1DP7 EEF1E1 EEF1G EEF1GP7 EEF1GP8 EEF2 EEF2K EEFSEC EEIG1 EEIG2 EEPD1 EFCAB10 EFCAB10-AS1 EFCAB11 EFCAB12 EFCAB13 EFCAB14 EFCAB14-AS1 EFCAB5
EFCAB6 EFCAB6-DT EFCAB7 EFCAB8 EFCAB9 EFCC1 EFEMP1 EFEMP2 EFHB EFHC1 EFHC2 EFHD1 EFHD2 EFL1 EFL1P2 EFNA1 EFNA3 EFNA4 EFNA4-EFNA3 EFNA5 EFNB1 EFNB2 EFNB3 EFR3A EFR3B
EFS EFTUD2 EGF EGFL7 EGFL8 EGFLAM EGFLAM-AS4 EGFR EGILA EGLN1 EGLN2 EGLN3 EGOT EGR1 EGR2 EGR3 EGR4 EHBP1 EHBP1-AS1 EHBP1L1 EHD1 EHD2 EHD3 EHD4 EHD4-AS1
EHF EHHADH EHMT1 EHMT2 EHMT2-AS1 EI24 EI24P6 EID1 EID2 EID2B EID3 EIF1 EIF1AD EIF1AX EIF1AX-AS1 EIF1AXP2 EIF1AY EIF1B EIF2A EIF2AK1 EIF2AK1P1 EIF2AK2 EIF2AK3 EIF2AK3-DT EIF2AK4
EIF2AP4 EIF2B1 EIF2B2 EIF2B3 EIF2B4 EIF2B5 EIF2D EIF2S1 EIF2S2 EIF2S3 EIF2S3B EIF3A EIF3B EIF3D EIF3E EIF3EP1 EIF3EP4 EIF3F EIF3FP3 EIF3G EIF3H EIF3I EIF3IP1 EIF3J EIF3J-DT
EIF3K EIF3L EIF3LP1 EIF3LP2 EIF3M EIF4A1 EIF4A1P7 EIF4A2 EIF4A2P5 EIF4A3 EIF4B EIF4BP5 EIF4E EIF4E1B EIF4E2 EIF4E2P1 EIF4E3 EIF4EBP1 EIF4EBP2 EIF4EBP3 EIF4ENIF1 EIF4G1 EIF4G2 EIF4G3 EIF4H
EIF5 EIF5A EIF5A2 EIF5B EIF6 EIPR1 ELAC1 ELAC2 ELANE ELAPOR1 ELAPOR2 ELAVL1 ELAVL2 ELAVL3 ELAVL4 ELF1 ELF2 ELF3 ELF4 ELF5 ELFN1-AS1 ELFN2 ELK1 ELK1P1 ELK2AP
ELK3 ELK4 ELL ELL2 ELL2P3 ELL3 ELMO1 ELMO2 ELMO3 ELMOD1 ELMOD2 ELMOD3 ELN ELN-AS1 ELOA ELOA-AS1 ELOA2 ELOAP1 ELOB ELOBP1 ELOBP2 ELOBP3 ELOBP4 ELOC ELOCP22
ELOCP23 ELOF1 ELOVL1 ELOVL2 ELOVL2-AS1 ELOVL3 ELOVL4 ELOVL5 ELOVL6 ELOVL7 ELP1 ELP2 ELP3 ELP4 ELP4-AS1 ELP5 ELP6 ELSPBP1 EMB EMBP1 EMC1 EMC1-AS1 EMC10 EMC2 EMC3
EMC4 EMC6 EMC7 EMC8 EMC9 EMCN EMD EME1 EME2 EMG1 EMG1-1 EMID1 EMILIN1 EMILIN2 EMILIN3 EML1 EML2 EML2-AS1 EML3 EML4 EML4-AS1 EML5 EML6 EMP1 EMP2
EMP3 EMSY EMSY-DT EMX1 EMX2 EMX2OS EN1 EN2 EN2-DT ENAH ENAM ENC1 ENDOD1 ENDOG ENDOU ENDOV ENG ENGASE ENHO ENKD1 ENKUR ENO1 ENO1-AS1 ENO1P3 ENO2
ENO3 ENO4 ENOPH1 ENOSF1 ENOX1 ENOX2 ENPEP ENPP1 ENPP2 ENPP3 ENPP4 ENPP5 ENPP6 ENPP7 ENPP7P7 ENSA ENSAP1 ENSG00000004866 ENSG00000063587 ENSG00000064489 ENSG00000093100 ENSG00000100101 ENSG00000103200 ENSG00000103472 ENSG00000105793
ENSG00000105889 ENSG00000105988 ENSG00000106540 ENSG00000111671 ENSG00000111780 ENSG00000111850 ENSG00000112541 ENSG00000115239 ENSG00000116652 ENSG00000116957 ENSG00000118903 ENSG00000118976 ENSG00000118990 ENSG00000119660 ENSG00000119812 ENSG00000120341 ENSG00000120709 ENSG00000121388 ENSG00000122043 ENSG00000122872 ENSG00000123870 ENSG00000124224 ENSG00000124593 ENSG00000125385 ENSG00000125514
ENSG00000125695 ENSG00000125899 ENSG00000128438 ENSG00000128692 ENSG00000130703 ENSG00000131152 ENSG00000132204 ENSG00000133808 ENSG00000133961 ENSG00000136315 ENSG00000137843 ENSG00000139323 ENSG00000140650 ENSG00000141858 ENSG00000141979 ENSG00000142539 ENSG00000144455 ENSG00000144785 ENSG00000145075 ENSG00000145391 ENSG00000145835 ENSG00000145979 ENSG00000146147 ENSG00000148362 ENSG00000149443
ENSG00000149557 ENSG00000150526 ENSG00000151067 ENSG00000151327 ENSG00000151611 ENSG00000152926 ENSG00000154874 ENSG00000156273 ENSG00000157306 ENSG00000158169 ENSG00000158482 ENSG00000158747 ENSG00000159216 ENSG00000159239 ENSG00000159712 ENSG00000162685 ENSG00000162840 ENSG00000163156 ENSG00000163602 ENSG00000164053 ENSG00000164393 ENSG00000164616 ENSG00000165121 ENSG00000166104 ENSG00000166272
ENSG00000166530 ENSG00000166693 ENSG00000166848 ENSG00000166984 ENSG00000167459 ENSG00000167774 ENSG00000167807 ENSG00000168630 ENSG00000168746 ENSG00000168852 ENSG00000169084 ENSG00000169093 ENSG00000170919 ENSG00000171570 ENSG00000171714 ENSG00000172014 ENSG00000172799 ENSG00000172912 ENSG00000172974 ENSG00000173366 ENSG00000173867 ENSG00000174495 ENSG00000174680 ENSG00000174840 ENSG00000175170
ENSG00000175604 ENSG00000175779 ENSG00000175841 ENSG00000176043 ENSG00000176124 ENSG00000176222 ENSG00000176243 ENSG00000176268 ENSG00000176510 ENSG00000176654 ENSG00000176659 ENSG00000176700 ENSG00000176752 ENSG00000176882 ENSG00000176912 ENSG00000176933 ENSG00000176998 ENSG00000177173 ENSG00000177337 ENSG00000177418 ENSG00000177447 ENSG00000177738 ENSG00000177776 ENSG00000177822 ENSG00000177855
ENSG00000178082 ENSG00000178457 ENSG00000178458 ENSG00000178556 ENSG00000178596 ENSG00000178636 ENSG00000178654 ENSG00000178734 ENSG00000178882 ENSG00000179038 ENSG00000179082 ENSG00000179141 ENSG00000179277 ENSG00000179342 ENSG00000179362 ENSG00000179420 ENSG00000179899 ENSG00000179967 ENSG00000180015 ENSG00000180019 ENSG00000180071 ENSG00000180221 ENSG00000180385 ENSG00000180389 ENSG00000180581

Factor: GATA2 (GATA binding protein 2)
